Relations of Homo sapiens ATP5MJ in MSigDB transcription factor motif sets, through Pathway Commons

ATP5MJ has its expression controlled by ESRRA; NRF1.